Organism: Sus scrofa
Source: Gene Ontology annotations
Aspect: biological process
Evidence codes: IEA electronic annotation

Genes annotated directly (1):
- IL6 (interleukin 6): involved in, IEA

GO term: hepatic immune response
An immune response taking place in the liver.
Identifier: GO:0002384
Parent terms: is a organ or tissue specific immune response
